Phenotype: chromosome/plasmid maintenance: decreased (part 4 of 7)
Species: Saccharomyces cerevisiae S288C
Database: Saccharomyces Genome Database phenotype annotations
Description: The stable maintenance of chromosomes or plasmids.
Child terms with annotated genes: chromosome/plasmid maintenance: decreased (doxycycline) (110); chromosome/plasmid maintenance: decreased (methyl methanesulfonate) (28); chromosome/plasmid maintenance: decreased (nocodazole) (3); chromosome/plasmid maintenance: decreased (benomyl) (3); chromosome/plasmid maintenance: decreased (radicicol) (1)

Genes whose perturbation gives this phenotype, continued:
- RAD51: null, classical genetics, small, 10-fold increase in the rate of gross chromosomal rearrangement (GCR), indicative of genome i PMID:11429610; null, classical genetics, increase in chromosome instability (CIN) relative to wt using a single-cell quantitative chromosome  PMID:36350688
- RPL21A: null, heterozygous diploid, systematic mutation set, diploid bimater (BiM) assay, haploinsufficiency results in chromosome instability (CIN); scored >= 2 standard deviations above th PMID:23825022
- MTR10 (mRNA transport regulator MTR10): overexpression, systematic mutation set, a-like faker (ALF) assay, dosage chromosome instability (dCIN) involving chromosome loss, rearrangement and/or gene conversion PMID:27551064
- RAD59: null, classical genetics, 21-fold increase in the rate of gross chromosomal rearrangement (GCR), indicative of genome instabil PMID:11429610
- STB1: null, classical genetics, increase in chromosome instability (CIN) relative to wt using a single-cell quantitative chromosome  PMID:36350688
- URC2: null, heterozygous diploid, systematic mutation set, diploid bimater (BiM) assay, haploinsufficiency results in chromosome instability (CIN); scored >= 2 standard deviations above th PMID:23825022
- QCR8 (ubiquinol--cytochrome-c reductase subunit 8): null, heterozygous diploid, systematic mutation set, diploid bimater (BiM) assay, haploinsufficiency results in chromosome instability (CIN); scored >= 2 standard deviations above th PMID:23825022; null, heterozygous diploid, systematic mutation set, >1.5 fold increase in mini-chromosome loss relative to wt, using a single-cell quantitative chromoso PMID:25823586
- YPK9: overexpression, systematic mutation set, chromosome transmission fidelity (CTF) assay, dosage chromosome instability (dCIN) involving chromosome loss PMID:27551064
- TCP1: null, heterozygous diploid, systematic mutation set, diploid bimater (BiM) assay, haploinsufficiency results in chromosome instability (CIN); scored >= 2 standard deviations above th PMID:23825022
- SWI6: overexpression, classical genetics, >1.5 fold increase in mini-chromosome loss relative to wt, using a single-cell quantitative chromoso PMID:25823586; null, heterozygous diploid, increase in mini-chromosome loss relative to wt, using a single-cell quantitative chromosome transmi PMID:25823586
- BUD6: null, classical genetics, in budding cells, decreased plasmid retention in the mother cell PMID:18660802
- PEX13: null, heterozygous diploid, systematic mutation set, diploid bimater (BiM) assay, haploinsufficiency results in chromosome instability (CIN); scored >= 2 standard deviations above th PMID:23825022
- MCM2: conditional, classical genetics, permissive temperature, ARS-specific minichromosome loss; destabilization for minichromosomes containing ARS1 but not ARS121 PMID:8224843; null, heterozygous diploid, systematic mutation set, diploid bimater (BiM) assay, haploinsufficiency results in chromosome instability (CIN); scored >= 2 standard deviations above th PMID:23825022
- NAB3: overexpression, systematic mutation set, a-like faker (ALF) assay, dosage chromosome instability (dCIN) involving chromosome loss, rearrangement and/or gene conversion PMID:27551064
- AFT2: overexpression, systematic mutation set, a-like faker (ALF) assay, dosage chromosome instability (dCIN) involving chromosome loss, rearrangement and/or gene conversion PMID:27551064
- EXO5: null, heterozygous diploid, systematic mutation set, >1.5 fold increase in mini-chromosome loss relative to wt, using a single-cell quantitative chromoso PMID:25823586
- YDR431W: null, classical genetics, increase in chromosome instability (CIN) relative to wt using a single-cell quantitative chromosome  PMID:36350688
- UBC11: overexpression, systematic mutation set, a-like faker (ALF) assay, dosage chromosome instability (dCIN) involving chromosome loss, rearrangement and/or gene conversion PMID:27551064; overexpression, systematic mutation set, chromosome transmission fidelity (CTF) assay, dosage chromosome instability (dCIN) involving chromosome loss PMID:27551064
- PLC1: null, classical genetics, 5-fold increased rate of minichromosome loss PMID:10779349; null, classical genetics, decreased mitotic stability of minichromosomes with wildtype or mutated CEN3 PMID:12756538
- YMD8: null, heterozygous diploid, systematic mutation set, diploid bimater (BiM) assay, haploinsufficiency results in chromosome instability (CIN); scored >= 2 standard deviations above th PMID:23825022; null, heterozygous diploid, systematic mutation set, >1.5 fold increase in mini-chromosome loss relative to wt, using a single-cell quantitative chromoso PMID:25823586
- FYV7: overexpression, systematic mutation set, a-like faker (ALF) assay, dosage chromosome instability (dCIN) involving chromosome loss, rearrangement and/or gene conversion PMID:27551064
- GEA2: overexpression, systematic mutation set, chromosome transmission fidelity (CTF) assay, dosage chromosome instability (dCIN) involving chromosome loss PMID:27551064
- CDC53: overexpression, systematic mutation set, a-like faker (ALF) assay, dosage chromosome instability (dCIN) involving chromosome loss, rearrangement and/or gene conversion PMID:27551064; overexpression, systematic mutation set, chromosome transmission fidelity (CTF) assay, dosage chromosome instability (dCIN) involving chromosome loss PMID:27551064
- YDR290W: null, classical genetics, increase in chromosome instability (CIN) relative to wt using a single-cell quantitative chromosome  PMID:36350688
- HFA1: null, heterozygous diploid, systematic mutation set, >1.5 fold increase in mini-chromosome loss relative to wt, using a single-cell quantitative chromoso PMID:25823586
- TAO3: null, heterozygous diploid, systematic mutation set, diploid bimater (BiM) assay, haploinsufficiency results in chromosome instability (CIN); scored >= 2 standard deviations above th PMID:23825022
- RAD16: overexpression, systematic mutation set, a-like faker (ALF) assay, dosage chromosome instability (dCIN) involving chromosome loss, rearrangement and/or gene conversion PMID:27551064; overexpression, systematic mutation set, chromosome transmission fidelity (CTF) assay, dosage chromosome instability (dCIN) involving chromosome loss PMID:27551064
- RAD57 (putative DNA-dependent ATPase RAD57): null, classical genetics, 117-fold increase in the rate of gross chromosomal rearrangement (GCR) at 23 deg C, indicative of ge PMID:11429610
- RPL19A: overexpression, systematic mutation set, a-like faker (ALF) assay, dosage chromosome instability (dCIN) involving chromosome loss, rearrangement and/or gene conversion PMID:27551064; overexpression, systematic mutation set, chromosome transmission fidelity (CTF) assay, dosage chromosome instability (dCIN) involving chromosome loss PMID:27551064
- SWR1: null, classical genetics, increase in chromosome instability (CIN) relative to wt using a single-cell quantitative chromosome  PMID:36350688
- IFA38: null, heterozygous diploid, systematic mutation set, diploid bimater (BiM) assay, haploinsufficiency results in chromosome instability (CIN); scored >= 2 standard deviations above th PMID:23825022; null, heterozygous diploid, systematic mutation set, >1.5 fold increase in mini-chromosome loss relative to wt, using a single-cell quantitative chromoso PMID:25823586
- RPL39: null, heterozygous diploid, systematic mutation set, diploid bimater (BiM) assay, haploinsufficiency results in chromosome instability (CIN); scored >= 2 standard deviations above th PMID:23825022; null, heterozygous diploid, systematic mutation set, >1.5 fold increase in mini-chromosome loss relative to wt, using a single-cell quantitative chromoso PMID:25823586
- CIN1: null, classical genetics, reduced temperature (11°C), increased frequency of chromosome loss in strain disomic for chromosome III; indicative of chromosom PMID:2403635
- RPN1: overexpression, systematic mutation set, a-like faker (ALF) assay, dosage chromosome instability (dCIN) involving chromosome loss, rearrangement and/or gene conversion PMID:27551064
- YGL007C-A: null, heterozygous diploid, systematic mutation set, diploid bimater (BiM) assay, haploinsufficiency results in chromosome instability (CIN); scored >= 2 standard deviations above th PMID:23825022
- PGM1: null, heterozygous diploid, systematic mutation set, diploid bimater (BiM) assay, haploinsufficiency results in chromosome instability (CIN); scored >= 2 standard deviations above th PMID:23825022
- KAP95: overexpression, systematic mutation set, chromosome transmission fidelity (CTF) assay, dosage chromosome instability (dCIN) involving chromosome loss PMID:27551064
- PAC1: null, heterozygous diploid, systematic mutation set, >1.5 fold increase in mini-chromosome loss relative to wt, using a single-cell quantitative chromoso PMID:25823586; overexpression, systematic mutation set, a-like faker (ALF) assay, dosage chromosome instability (dCIN) involving chromosome loss, rearrangement and/or gene conversion PMID:27551064
- EDC2: null, heterozygous diploid, systematic mutation set, diploid bimater (BiM) assay, haploinsufficiency results in chromosome instability (CIN); scored >= 2 standard deviations above th PMID:23825022
- PUF4: null, heterozygous diploid, systematic mutation set, diploid bimater (BiM) assay, haploinsufficiency results in chromosome instability (CIN); scored >= 2 standard deviations above th PMID:23825022; null, heterozygous diploid, systematic mutation set, >1.5 fold increase in mini-chromosome loss relative to wt, using a single-cell quantitative chromoso PMID:25823586
- ESC2: overexpression, systematic mutation set, a-like faker (ALF) assay, dosage chromosome instability (dCIN) involving chromosome loss, rearrangement and/or gene conversion PMID:27551064; overexpression, systematic mutation set, chromosome transmission fidelity (CTF) assay, dosage chromosome instability (dCIN) involving chromosome loss PMID:27551064; overexpression, heterozygous diploid, systematic mutation set, mean frequency of loss of heterozygosity (LOH) at the CAN1 locus increased at least 2-fold; frequent PMID:30244280
- HFM1: null, heterozygous diploid, systematic mutation set, >1.5 fold increase in mini-chromosome loss relative to wt, using a single-cell quantitative chromoso PMID:25823586
- OPI6: null, classical genetics, increase in chromosome instability (CIN) relative to wt using a single-cell quantitative chromosome  PMID:36350688
- MSC1: null, heterozygous diploid, >2-fold increase in the rate of chromosome loss, indicative of chromosome instability (CIN) PMID:18245329; null, heterozygous diploid, systematic mutation set, >1.5 fold increase in mini-chromosome loss relative to wt, using a single-cell quantitative chromoso PMID:25823586
- TRX1: null, heterozygous diploid, >2-fold increase in the rate of chromosome loss, indicative of chromosome instability (CIN) PMID:18245329; null, heterozygous diploid, systematic mutation set, >1.5 fold increase in mini-chromosome loss relative to wt, using a single-cell quantitative chromoso PMID:25823586
- CEM1 (fatty acid synthase CEM1): null, heterozygous diploid, systematic mutation set, diploid bimater (BiM) assay, haploinsufficiency results in chromosome instability (CIN); scored >= 2 standard deviations above th PMID:23825022
- ESL1: overexpression, systematic mutation set, chromosome transmission fidelity (CTF) assay, dosage chromosome instability (dCIN) involving chromosome loss PMID:27551064
- RPL37B: null, heterozygous diploid, systematic mutation set, diploid bimater (BiM) assay, haploinsufficiency results in chromosome instability (CIN); scored >= 2 standard deviations above th PMID:23825022
- UTP20: null, heterozygous diploid, systematic mutation set, diploid bimater (BiM) assay, haploinsufficiency results in chromosome instability (CIN); scored >= 2 standard deviations above th PMID:23825022
- NRE1: null, heterozygous diploid, >2-fold increase in the rate of chromosome loss, indicative of chromosome instability (CIN) PMID:18245329
- TUB2: null, heterozygous diploid, >2-fold increase in the rate of chromosome loss, indicative of chromosome instability (CIN) PMID:18245329; null, heterozygous diploid, systematic mutation set, diploid bimater (BiM) assay, haploinsufficiency results in chromosome instability (CIN); scored >= 2 standard deviations above th PMID:23825022; overexpression, systematic mutation set, a-like faker (ALF) assay, dosage chromosome instability (dCIN) involving chromosome loss, rearrangement and/or gene conversion PMID:27551064
- YJR098C: null, heterozygous diploid, systematic mutation set, diploid bimater (BiM) assay, haploinsufficiency results in chromosome instability (CIN); scored >= 2 standard deviations above th PMID:23825022; null, heterozygous diploid, systematic mutation set, >1.5 fold increase in mini-chromosome loss relative to wt, using a single-cell quantitative chromoso PMID:25823586
- YGL006W-A: overexpression, systematic mutation set, a-like faker (ALF) assay, dosage chromosome instability (dCIN) involving chromosome loss, rearrangement and/or gene conversion PMID:27551064; overexpression, systematic mutation set, chromosome transmission fidelity (CTF) assay, dosage chromosome instability (dCIN) involving chromosome loss PMID:27551064
- TOM20: null, heterozygous diploid, systematic mutation set, diploid bimater (BiM) assay, haploinsufficiency results in chromosome instability (CIN); scored >= 2 standard deviations above th PMID:23825022
- DML1 (Dml1p): overexpression, systematic mutation set, a-like faker (ALF) assay, dosage chromosome instability (dCIN) involving chromosome loss, rearrangement and/or gene conversion PMID:27551064; overexpression, systematic mutation set, chromosome transmission fidelity (CTF) assay, dosage chromosome instability (dCIN) involving chromosome loss PMID:27551064
- BIR1: unspecified, classical genetics, moderate to severe increase in the rate of chromosome loss PMID:16381814; overexpression, systematic mutation set, a-like faker (ALF) assay, dosage chromosome instability (dCIN) involving chromosome loss, rearrangement and/or gene conversion PMID:27551064
- SAH1: overexpression, heterozygous diploid, systematic mutation set, mean frequency of loss of heterozygosity (LOH) at the CAN1 locus increased at least 2-fold; frequent PMID:30244280
- ICE2: null, classical genetics, increase in chromosome instability (CIN) relative to wt using a single-cell quantitative chromosome  PMID:36350688
- BUB2: null, heterozygous diploid, systematic mutation set, diploid bimater (BiM) assay, haploinsufficiency results in chromosome instability (CIN); scored >= 2 standard deviations above th PMID:23825022; null, heterozygous diploid, systematic mutation set, >1.5 fold increase in mini-chromosome loss relative to wt, using a single-cell quantitative chromoso PMID:25823586
- ADK2 (adenylate kinase ADK2): overexpression, systematic mutation set, a-like faker (ALF) assay, dosage chromosome instability (dCIN) involving chromosome loss, rearrangement and/or gene conversion PMID:27551064
- SRP1: overexpression, classical genetics, >1.5 fold increase in mini-chromosome loss relative to wt, using a single-cell quantitative chromoso PMID:25823586; null, heterozygous diploid, increase in mini-chromosome loss relative to wt, using a single-cell quantitative chromosome transmi PMID:25823586
- ATG41: null, heterozygous diploid, systematic mutation set, diploid bimater (BiM) assay, haploinsufficiency results in chromosome instability (CIN); scored >= 2 standard deviations above th PMID:23825022
- GEA1: null, heterozygous diploid, systematic mutation set, diploid bimater (BiM) assay, haploinsufficiency results in chromosome instability (CIN); scored >= 2 standard deviations above th PMID:23825022
- TOP3: overexpression, heterozygous diploid, systematic mutation set, mean frequency of loss of heterozygosity (LOH) at the CAN1 locus increased at least 2-fold; frequent PMID:30244280
- MBP1: null, heterozygous diploid, systematic mutation set, diploid bimater (BiM) assay, haploinsufficiency results in chromosome instability (CIN); scored >= 2 standard deviations above th PMID:23825022; null, heterozygous diploid, systematic mutation set, >1.5 fold increase in mini-chromosome loss relative to wt, using a single-cell quantitative chromoso PMID:25823586
- YLR345W (bifunctional fructose-2,6-bisphosphate 2-phosphatase/6-phosphofructo-2-kinase): null, heterozygous diploid, systematic mutation set, >1.5 fold increase in mini-chromosome loss relative to wt, using a single-cell quantitative chromoso PMID:25823586
- IRC15: null, heterozygous diploid, systematic mutation set, >1.5 fold increase in mini-chromosome loss relative to wt, using a single-cell quantitative chromoso PMID:25823586
- RBA50: null, heterozygous diploid, systematic mutation set, diploid bimater (BiM) assay, haploinsufficiency results in chromosome instability (CIN); scored >= 2 standard deviations above th PMID:23825022
- ATG13: null, heterozygous diploid, >2-fold increase in the rate of chromosome loss, indicative of chromosome instability (CIN) PMID:18245329
- HOP1: null, heterozygous diploid, >2-fold increase in the rate of chromosome loss, indicative of chromosome instability (CIN) PMID:18245329; null, heterozygous diploid, systematic mutation set, >1.5 fold increase in mini-chromosome loss relative to wt, using a single-cell quantitative chromoso PMID:25823586; overexpression, heterozygous diploid, systematic mutation set, mean frequency of loss of heterozygosity (LOH) at the CAN1 locus increased at least 2-fold; frequent PMID:30244280
- HOS2: null, heterozygous diploid, systematic mutation set, >1.5 fold increase in mini-chromosome loss relative to wt, using a single-cell quantitative chromoso PMID:25823586
- HXK2: null, heterozygous diploid, systematic mutation set, diploid bimater (BiM) assay, haploinsufficiency results in chromosome instability (CIN); scored >= 2 standard deviations above th PMID:23825022; null, heterozygous diploid, systematic mutation set, >1.5 fold increase in mini-chromosome loss relative to wt, using a single-cell quantitative chromoso PMID:25823586
- MSS1: null, heterozygous diploid, systematic mutation set, >1.5 fold increase in mini-chromosome loss relative to wt, using a single-cell quantitative chromoso PMID:25823586
- RPN9: null, heterozygous diploid, systematic mutation set, diploid bimater (BiM) assay, haploinsufficiency results in chromosome instability (CIN); scored >= 2 standard deviations above th PMID:23825022
- MSA2 (Msa2p): overexpression, heterozygous diploid, systematic mutation set, mean frequency of loss of heterozygosity (LOH) at the CAN1 locus increased at least 2-fold; frequent PMID:30244280
- BCK2: overexpression, systematic mutation set, chromosome transmission fidelity (CTF) assay, dosage chromosome instability (dCIN) involving chromosome loss PMID:27551064
- KTR3: null, heterozygous diploid, systematic mutation set, >1.5 fold increase in mini-chromosome loss relative to wt, using a single-cell quantitative chromoso PMID:25823586
- ERV15: overexpression, systematic mutation set, a-like faker (ALF) assay, dosage chromosome instability (dCIN) involving chromosome loss, rearrangement and/or gene conversion PMID:27551064
- SYP1: null, heterozygous diploid, systematic mutation set, diploid bimater (BiM) assay, haploinsufficiency results in chromosome instability (CIN); scored >= 2 standard deviations above th PMID:23825022; null, heterozygous diploid, systematic mutation set, >1.5 fold increase in mini-chromosome loss relative to wt, using a single-cell quantitative chromoso PMID:25823586
- SLM6: null, heterozygous diploid, systematic mutation set, diploid bimater (BiM) assay, haploinsufficiency results in chromosome instability (CIN); scored >= 2 standard deviations above th PMID:23825022
- ALR2: overexpression, systematic mutation set, a-like faker (ALF) assay, dosage chromosome instability (dCIN) involving chromosome loss, rearrangement and/or gene conversion PMID:27551064
- ATP12: null, heterozygous diploid, systematic mutation set, >1.5 fold increase in mini-chromosome loss relative to wt, using a single-cell quantitative chromoso PMID:25823586
- RAD61: null, classical genetics, increase in chromosome instability (CIN) relative to wt using a single-cell quantitative chromosome  PMID:36350688
- SNO1: null, classical genetics, 52-fold increase in chromosome instability (CIN) relative to wt using a single-cell quantitative chr PMID:36350688
- TBF1: null, heterozygous diploid, systematic mutation set, diploid bimater (BiM) assay, haploinsufficiency results in chromosome instability (CIN); scored >= 2 standard deviations above th PMID:23825022; overexpression, systematic mutation set, a-like faker (ALF) assay, dosage chromosome instability (dCIN) involving chromosome loss, rearrangement and/or gene conversion PMID:27551064
- SSP1: null, heterozygous diploid, systematic mutation set, diploid bimater (BiM) assay, haploinsufficiency results in chromosome instability (CIN); scored >= 2 standard deviations above th PMID:23825022
- SKP1: null, heterozygous diploid, systematic mutation set, diploid bimater (BiM) assay, haploinsufficiency results in chromosome instability (CIN); scored >= 2 standard deviations above th PMID:23825022
- RNH1: null, heterozygous diploid, systematic mutation set, >1.5 fold increase in mini-chromosome loss relative to wt, using a single-cell quantitative chromoso PMID:25823586
- SDD2: null, heterozygous diploid, systematic mutation set, diploid bimater (BiM) assay, haploinsufficiency results in chromosome instability (CIN); scored >= 2 standard deviations above th PMID:23825022
- SUB2: null, heterozygous diploid, systematic mutation set, diploid bimater (BiM) assay, haploinsufficiency results in chromosome instability (CIN); scored >= 2 standard deviations above th PMID:23825022
- ALK2 (protein kinase ALK2): overexpression, systematic mutation set, a-like faker (ALF) assay, dosage chromosome instability (dCIN) involving chromosome loss, rearrangement and/or gene conversion PMID:27551064; overexpression, systematic mutation set, chromosome transmission fidelity (CTF) assay, dosage chromosome instability (dCIN) involving chromosome loss PMID:27551064
- ERG25: null, heterozygous diploid, systematic mutation set, diploid bimater (BiM) assay, haploinsufficiency results in chromosome instability (CIN); scored >= 2 standard deviations above th PMID:23825022
- SXM1 (Sxm1p): overexpression, systematic mutation set, chromosome transmission fidelity (CTF) assay, dosage chromosome instability (dCIN) involving chromosome loss PMID:27551064
- YIL102C: null, heterozygous diploid, systematic mutation set, diploid bimater (BiM) assay, haploinsufficiency results in chromosome instability (CIN); scored >= 2 standard deviations above th PMID:23825022
- MUS81: overexpression, systematic mutation set, a-like faker (ALF) assay, dosage chromosome instability (dCIN) involving chromosome loss, rearrangement and/or gene conversion PMID:27551064; overexpression, systematic mutation set, chromosome transmission fidelity (CTF) assay, dosage chromosome instability (dCIN) involving chromosome loss PMID:27551064
- YTA7 (chromatin segregase YTA7): overexpression, systematic mutation set, a-like faker (ALF) assay, dosage chromosome instability (dCIN) involving chromosome loss, rearrangement and/or gene conversion PMID:27551064; overexpression, systematic mutation set, chromosome transmission fidelity (CTF) assay, dosage chromosome instability (dCIN) involving chromosome loss PMID:27551064; null, classical genetics, increase in chromosome instability (CIN) relative to wt using a single-cell quantitative chromosome  PMID:36350688
- CCT4: null, heterozygous diploid, systematic mutation set, diploid bimater (BiM) assay, haploinsufficiency results in chromosome instability (CIN); scored >= 2 standard deviations above th PMID:23825022
- SEC6: null, heterozygous diploid, >2-fold increase in the rate of chromosome loss, indicative of chromosome instability (CIN) PMID:18245329
- RPL31A: null, heterozygous diploid, systematic mutation set, diploid bimater (BiM) assay, haploinsufficiency results in chromosome instability (CIN); scored >= 2 standard deviations above th PMID:23825022
- HEM14: null, heterozygous diploid, systematic mutation set, diploid bimater (BiM) assay, haploinsufficiency results in chromosome instability (CIN); scored >= 2 standard deviations above th PMID:23825022; overexpression, systematic mutation set, a-like faker (ALF) assay, dosage chromosome instability (dCIN) involving chromosome loss, rearrangement and/or gene conversion PMID:27551064; overexpression, systematic mutation set, chromosome transmission fidelity (CTF) assay, dosage chromosome instability (dCIN) involving chromosome loss PMID:27551064
- VPS55: null, heterozygous diploid, systematic mutation set, diploid bimater (BiM) assay, haploinsufficiency results in chromosome instability (CIN); scored >= 2 standard deviations above th PMID:23825022
- CTF4: null, classical genetics, high plasmid loss rate PMID:20381454; reduction of function, classical genetics, high plasmid loss rate PMID:20381454
- MMT1: overexpression, systematic mutation set, a-like faker (ALF) assay, dosage chromosome instability (dCIN) involving chromosome loss, rearrangement and/or gene conversion PMID:27551064; overexpression, systematic mutation set, chromosome transmission fidelity (CTF) assay, dosage chromosome instability (dCIN) involving chromosome loss PMID:27551064
- NPA3: overexpression, heterozygous diploid, systematic mutation set, mean frequency of loss of heterozygosity (LOH) at the CAN1 locus increased at least 2-fold; frequent PMID:30244280
- TSC11: null, heterozygous diploid, >2-fold increase in the rate of chromosome loss, indicative of chromosome instability (CIN) PMID:18245329
- SPC2: null, heterozygous diploid, systematic mutation set, diploid bimater (BiM) assay, haploinsufficiency results in chromosome instability (CIN); scored >= 2 standard deviations above th PMID:23825022
- VIK1: null, heterozygous diploid, systematic mutation set, diploid bimater (BiM) assay, haploinsufficiency results in chromosome instability (CIN); scored >= 2 standard deviations above th PMID:23825022; overexpression, systematic mutation set, a-like faker (ALF) assay, dosage chromosome instability (dCIN) involving chromosome loss, rearrangement and/or gene conversion PMID:27551064; overexpression, systematic mutation set, chromosome transmission fidelity (CTF) assay, dosage chromosome instability (dCIN) involving chromosome loss PMID:27551064
- DUO1: overexpression, systematic mutation set, a-like faker (ALF) assay, dosage chromosome instability (dCIN) involving chromosome loss, rearrangement and/or gene conversion PMID:27551064; overexpression, systematic mutation set, chromosome transmission fidelity (CTF) assay, dosage chromosome instability (dCIN) involving chromosome loss PMID:27551064
- CDC20: overexpression, systematic mutation set, a-like faker (ALF) assay, dosage chromosome instability (dCIN) involving chromosome loss, rearrangement and/or gene conversion PMID:27551064; overexpression, systematic mutation set, chromosome transmission fidelity (CTF) assay, dosage chromosome instability (dCIN) involving chromosome loss PMID:27551064
- RRM3 (DNA helicase): overexpression, systematic mutation set, a-like faker (ALF) assay, dosage chromosome instability (dCIN) involving chromosome loss, rearrangement and/or gene conversion PMID:27551064
- DBR1: null, heterozygous diploid, >2-fold increase in the rate of chromosome loss, indicative of chromosome instability (CIN) PMID:18245329; null, heterozygous diploid, systematic mutation set, >1.5 fold increase in mini-chromosome loss relative to wt, using a single-cell quantitative chromoso PMID:25823586
- YLR374C: null, classical genetics, increase in chromosome instability (CIN) relative to wt using a single-cell quantitative chromosome  PMID:36350688
- SPO12: null, heterozygous diploid, >2-fold increase in the rate of chromosome loss, indicative of chromosome instability (CIN) PMID:18245329
- RPL34A: null, heterozygous diploid, systematic mutation set, diploid bimater (BiM) assay, haploinsufficiency results in chromosome instability (CIN); scored >= 2 standard deviations above th PMID:23825022
- GEP3: overexpression, systematic mutation set, a-like faker (ALF) assay, dosage chromosome instability (dCIN) involving chromosome loss, rearrangement and/or gene conversion PMID:27551064
- MAG1: overexpression, systematic mutation set, a-like faker (ALF) assay, dosage chromosome instability (dCIN) involving chromosome loss, rearrangement and/or gene conversion PMID:27551064
- RFC5: conditional, classical genetics, 189-fold increase in the rate of gross chromosomal rearrangement (GCR), indicative of genome instabi PMID:11429610
- ARC35: null, heterozygous diploid, systematic mutation set, diploid bimater (BiM) assay, haploinsufficiency results in chromosome instability (CIN); scored >= 2 standard deviations above th PMID:23825022
- RPL14A: null, heterozygous diploid, systematic mutation set, >1.5 fold increase in mini-chromosome loss relative to wt, using a single-cell quantitative chromoso PMID:25823586
- SPC105: null, heterozygous diploid, systematic mutation set, diploid bimater (BiM) assay, haploinsufficiency results in chromosome instability (CIN); scored >= 2 standard deviations above th PMID:23825022
- AFT1: null, heterozygous diploid, systematic mutation set, >1.5 fold increase in mini-chromosome loss relative to wt, using a single-cell quantitative chromoso PMID:25823586; overexpression, systematic mutation set, a-like faker (ALF) assay, dosage chromosome instability (dCIN) involving chromosome loss, rearrangement and/or gene conversion PMID:27551064
